Organism: Homo sapiens
Source: Rat Genome Database disease ontology annotations
Evidence codes: IAGP association of genotype and phenotype; IDA direct assay; IEP expression pattern; IMP mutant phenotype; ISO sequence orthology

Genes annotated directly (36):
- KRAS (KRas proto-oncogene, GTPase): IAGP from ClinVar; IAGP from ClinVar PMID:28492532
- GOT1 (glutamic-oxaloacetic transaminase 1): treatment, IMP PMID:23535601
- TGFB1 (transforming growth factor beta 1): ameliorates, IEP PMID:8253361
- SMAD2 (SMAD family member 2): severity, IEP PMID:26908446
- E2F1 (E2F transcription factor 1): IEP PMID:27573434 | severity, IAGP PMID:17233815; IEP PMID:12650514
- VEGFD (vascular endothelial growth factor D): IEP PMID:21410412
- CD59 (CD59 molecule (CD59 blood group)): disease progression, IEP PMID:32663515
- HSPA8 (heat shock protein family A (Hsp70) member 8): disease progression, IEP PMID:32663515
- TGFBR1 (transforming growth factor beta receptor 1): ameliorates, IMP PMID:17297450
- CALR (calreticulin): ameliorates, IMP PMID:29072694; IMP PMID:33028359
- IKBKB (inhibitor of nuclear factor kappa B kinase subunit beta): susceptibility, ISO PMID:22264792
- MIR155 (microRNA 155): disease progression, IEP PMID:28198398
- GLIPR2 (GLI pathogenesis related 2): disease progression, IEP PMID:32663515
- TGFB2 (transforming growth factor beta 2): ameliorates, IEP PMID:8253361
- CFHR3 (complement factor H related 3): disease progression, IEP PMID:32663515
- CDK4 (cyclin dependent kinase 4): severity, IEP PMID:29735403
- AGR2 (anterior gradient 2, protein disulphide isomerase family member): IEP PMID:19714807
- FUBP1 (far upstream element binding protein 1): IEP PMID:32481602
- PLD1 (phospholipase D1): severity, IEP PMID:27713167
- MAPK8 (mitogen-activated protein kinase 8): disease progression, ISO PMID:23237571 | severity, ISO PMID:28837246
- AKR7A2 (aldo-keto reductase family 7 member A2): IEP PMID:19077459
- BRCA1 (BRCA1 DNA repair associated): IAGP from ClinVar
- VNN1 (vanin 1): disease progression, IEP PMID:32663515
- PGF (placental growth factor): severity, ISO PMID:26861455
- PTPRB (protein tyrosine phosphatase receptor type B): disease progression, IEP PMID:32663515
- CCND1 (cyclin D1): IEP PMID:22939953 | severity, IAGP PMID:25470788
- MIR494 (microRNA 494): ameliorates, IDA PMID:24859161 | disease progression, IEP PMID:24859161
- S100A8 (S100 calcium binding protein A8): disease progression, IEP PMID:32663515
- PIK3R2 (phosphoinositide-3-kinase regulatory subunit 2): severity, IMP PMID:15591514
- PIK3CG (phosphatidylinositol-4,5-bisphosphate 3-kinase catalytic subunit gamma): IEP PMID:20876794
- RALA (RAS like proto-oncogene A): IEP PMID:29113235
- RAC1 (Rac family small GTPase 1): IEP PMID:23334332; ISO PMID:21684285
- TGFB3 (transforming growth factor beta 3): ameliorates, IEP PMID:8253361
- FOXM1 (forkhead box M1): disease progression, IEP PMID:24859161
- PTPRM (protein tyrosine phosphatase receptor type M): disease progression, IEP PMID:32663515
- APC (APC regulator of Wnt signaling pathway): IAGP from ClinVar

Disease: pancreatic ductal adenocarcinoma
A pancreatic adenocarcinoma that derives from pancreatic duct cells.
Identifier: DOID:3498
Synonyms: ductal adenocarcinoma of the pancreas; pancreatic tubular adenocarcinoma; PDAC
Parent terms: is a pancreatic ductal carcinoma; is a pancreatic adenocarcinoma
Child terms with annotated genes: pancreatic adenosquamous carcinoma (1)
